liver (part 2 of 5)
Danio rerio, Alliance of Genome Resources curated wild-type expression

Solid compound organ with three lobes that has many functions including bile production, blood detoxification, the production of critical plasma proteins and clotting factors, complement proteins  and the storage of many substances, such as lipids, amino acids, iron, and glycogen. Female fish produce vitellogenins in the liver.

Identifier: ZFA:0000123
Parent terms: is a anatomical entity; is a solid compound organ; part of liver and biliary system; part of digestive system
Child terms with annotated genes: hepatic portal vein (1); hepatic sinusoid (6); bile canaliculus (1); intrahepatic bile duct (9); hepatocyte (34)
Aspect: zebrafish anatomy

Genes expressed here, continued:
- rrp1: (Pharyngula:Prim-25, RNA in situ); (Pharyngula:Prim-15, RNA in situ)
- slirp: (Hatching:Long-pec, RNA in situ); (Pharyngula:High-pec, RNA in situ)
- pex5: (Adult, mass spec) PMID:41268363
- utp4 (UTP4 small subunit processome component): (Pharyngula:High-pec, RNA in situ); (Larval:Protruding-mouth, RNA in situ) PMID:24147052; 1 more
- nr1i2: (Pharyngula:High-pec, RNA in situ); (Hatching:Long-pec, RNA in situ); 2 more
- slc2a1a: (Adult, RT-PCR) PMID:30348863; (Adult, RT-PCR) PMID:19458281
- fbl: (Pharyngula:High-pec, RNA in situ); (Pharyngula:Prim-15, RNA in situ); 2 more
- gtpbp3: (Adult, RT-PCR) PMID:27184967
- rad23b: (Adult, RT-PCR) PMID:17662478
- tprb: (Larval:Protruding-mouth, RNA in situ) PMID:16631158; (Larval:Day 5, RNA in situ) PMID:16631158; 2 more
- tfpi2: (Adult, RT-PCR) PMID:23796905
- notch2: (Larval:Protruding-mouth, RNA in situ) PMID:15509774
- timm10: (Pharyngula:High-pec, RNA in situ); (Hatching:Long-pec, RNA in situ)
- neu1: (Adult, RT-PCR) PMID:30405127; (Adult, RT-PCR) PMID:32686823
- cdk10: (Adult, RT-PCR) PMID:23902762
- ftr12: (Adult, RT-PCR) PMID:28461211
- gig2i: (Adult, RT-PCR) PMID:23593256
- vtg2: (Adult, northern) PMID:15979250; (Adult, RNA in situ) PMID:15979250; 5 more
- dhfr: (Juvenile:Days 30-44, RT-PCR) PMID:38324257; (Adult, RT-PCR) PMID:38324257; 2 more
- gcgrb: (Adult, RT-PCR) PMID:26446275
- valopa: (Adult, expression assay) PMID:26450929; (Adult, RT-PCR) PMID:18036148
- hdlbpa: (Hatching:Long-pec, RNA in situ); (Pharyngula:High-pec, RNA in situ)
- ifit15: (Adult, RT-PCR) PMID:24950240
- nr1h5: (Pharyngula:High-pec, RNA in situ); (Pharyngula:Prim-25, RNA in situ); 2 more
- edem1: (Larval:Day 5, RT-PCR) PMID:26912795
- cyp3c4: (Adult, RT-PCR) PMID:25073111
- col6a4a: (Adult, RT-PCR) PMID:31882701
- adh8b: (Adult, RT-PCR) PMID:22205629; (Larval:Day 4, RNA in situ) PMID:36477359; 1 more
- met (MET proto-oncogene, receptor tyrosine kinase): (Hatching:Long-pec, RNA in situ) PMID:19035351; (Hatching:Long-pec, RNA in situ) PMID:23935514; 5 more
- fsta (follistatin a): (Adult, RT-PCR) PMID:18074148
- faah: (Larval:Day 4, RNA in situ) PMID:29304078
- lgals2b: (Adult, RT-PCR) PMID:14693912
- cpt1ab: (Larval:Day 5, RNA in situ) PMID:41307307; (Larval:Day 4, RNA in situ) PMID:41307307; 3 more
- slco1d1: (Hatching:Long-pec, RNA in situ); (Pharyngula:High-pec, RNA in situ); 4 more
- atad5b: (Adult, RT-PCR) PMID:30508673
- camk2g2: (Adult, RT-PCR) PMID:17937501
- acacb: (Adult, RT-PCR) PMID:25923904
- ciao3: (Larval:Day 5, RNA in situ) PMID:31677554; (Adult, RT-PCR) PMID:31677554; 2 more
- adgrf3b: (Adult, RT-PCR) PMID:25715737
- lsr: (Hatching:Long-pec, RNA in situ) PMID:18654634
- pparda (peroxisome proliferator-activated receptor delta a): (Hatching:Long-pec, RNA in situ); (Juvenile:Days 45-89, RT-PCR) PMID:31950220; 4 more
- gpr161b: (Adult, RT-PCR) PMID:31884103
- ywhabb: (Hatching:Long-pec, RNA in situ) PMID:17127101
- aacs (acetoacetyl-CoA synthetase): (Pharyngula:High-pec, RNA in situ); (Hatching:Long-pec, RNA in situ); 1 more
- pgk1: (Adult, RT-PCR) PMID:27292639
- fgfr3: (Adult, RT-PCR) PMID:32332781; (Adult, RT-PCR) PMID:22820869
- casp2: (Larval:Day 4, RNA in situ) PMID:29791492
- hadhaa: (Pharyngula:High-pec, RNA in situ); (Hatching:Long-pec, RNA in situ); 1 more
- soat2: (Larval:Protruding-mouth, RNA in situ) PMID:27936201; (Adult, RT-PCR) PMID:27936201
- slc47a5: (Adult, RT-PCR) PMID:27357367
- ahsgb: (Larval:Days 7-13, RNA in situ); (Adult, RT-PCR) PMID:16631158; 1 more
- eys: (Adult, RT-PCR) PMID:31120796
- rpl13a: (Adult, RT-PCR) PMID:17492136
- lifrb: (Adult, RT-PCR) PMID:18201692
- irak4: (Adult, RT-PCR) PMID:15829296
- cox17: (Adult, RT-PCR) PMID:17855494
- hadhab: (Larval:Days 7-13, RT-PCR) PMID:33513687
- prdx2: (Pharyngula:High-pec, RNA in situ); (Hatching:Long-pec, RNA in situ); 2 more
- lbh: (Adult, western) PMID:25999792
- phyh: (Larval:Day 5, RNA in situ); (Pharyngula:High-pec, RNA in situ); 1 more
- sinhcaf: (Adult, RT-PCR) PMID:35532311
- snx13: (Adult, RT-PCR) PMID:25295779
- itgb6: (Adult, RT-PCR) PMID:29042681
- capn3a: (Larval:Protruding-mouth, RNA in situ) PMID:30944473; (Larval:Day 4, RNA in situ) PMID:30944473; 1 more
- ckba (creatine kinase, brain a): (Larval:Day 5, RNA in situ)
- adamts9 (ADAM metallopeptidase with thrombospondin type 1 motif, 9): (Adult, RNA in situ) PMID:25879701
- sapcd2: (Pharyngula:Prim-25, RNA in situ) PMID:29531269; (Hatching:Long-pec, RNA in situ) PMID:29531269; 1 more
- agtr2: (Adult, RT-PCR) PMID:34880395
- acvr1l: (Adult, RT-PCR) PMID:19546304
- c3b.1: (Adult, RT-PCR) PMID:24926798
- tbx21: (Adult, RT-PCR) PMID:19961539
- gnaq: (Adult, RT-PCR) PMID:36437928
- eprs1: (Hatching:Long-pec, RNA in situ) PMID:34872004
- her7: (Adult, RT-PCR) PMID:22808219
- gsdmeb: (Adult, RT-PCR) PMID:31852739
- phb1: (Pharyngula:High-pec, RNA in situ); (Hatching:Long-pec, RNA in situ)
- prmt5: (Adult, western) PMID:31533925
- acsl4b: (Adult, RT-PCR) PMID:24330521
- foxo3a: (Adult, RT-PCR) PMID:28924380; (Adult, RT-PCR) PMID:20674670
- wars1: (Larval:Day 4, RNA in situ) PMID:34872004; (Hatching:Long-pec, RNA in situ) PMID:34872004; 1 more
- mlnl: (Adult, RT-PCR) PMID:23500008
- lck: (Adult, RT-PCR) PMID:31562209
- nomo: (Adult, RT-PCR) PMID:30539698
- cfhl3: (Adult, RT-PCR) PMID:20668901
- im:7148882: (Larval:Day 5, RNA in situ)
- slc5a1: (Adult, RT-PCR) PMID:32332781
- cenpw: (Adult, RT-PCR) PMID:21838932
- sephs3: (Hatching:Long-pec, RNA in situ); (Pharyngula:High-pec, RNA in situ)
- ela2l: (Larval:Day 4, RNA in situ) PMID:31677554
- comtb (catechol-O-methyltransferase b): (Adult, RT-PCR) PMID:28844929
- gig2o: (Adult, RT-PCR) PMID:23593256
- npy: (Adult, RT-PCR) PMID:23508731
- hvcn1: (Adult, RT-PCR) PMID:28774948
- brd2a: (Hatching:Pec-fin, RNA in situ) PMID:18402692; (Pharyngula:High-pec, RNA in situ) PMID:18402692
- slc4a4b: (Adult, RT-PCR) PMID:21123736
- slc6a4b: (Adult, RT-PCR) PMID:38416162
- cfp (complement factor properdin): (Adult, RT-PCR) PMID:23416932
- slc46a1: (Adult, RT-PCR) PMID:38324257; (Juvenile:Days 30-44, RT-PCR) PMID:38324257
- ripk2: (Adult, RT-PCR) PMID:19699229
- gpr84: (Adult, RT-PCR) PMID:24704214
- sdc2: (Pharyngula:High-pec, RNA in situ); (Hatching:Long-pec, RNA in situ)
- dnajc3a: (Larval:Day 5, RNA in situ) PMID:21538441; (Larval:Day 5, RNA in situ); 1 more
- gata5: (Hatching:Long-pec, RNA in situ) PMID:16079152
- zeb2b: (Larval:Protruding-mouth, RNA in situ) PMID:21336163
- cyp27a1.4: (Adult, RT-PCR) PMID:28514663
- tufm: (Pharyngula:Prim-25, RNA in situ); (Pharyngula:Prim-15, RNA in situ)
- nkx2-5 (NK2 homeobox 5): (Pharyngula:Prim-25, RNA in situ); (Hatching:Long-pec, RNA in situ); 3 more
- dhrs12la: (Adult, RT-PCR) PMID:31702067
- slc2a6: (Adult, RT-PCR) PMID:19458281; (Larval:Protruding-mouth, RNA in situ) PMID:19458281
- yars1: (Hatching:Long-pec, RNA in situ) PMID:34872004; (Larval:Day 4, RNA in situ) PMID:34872004; 1 more
- fas: (Adult, RT-PCR) PMID:34327622; (Juvenile:Days 45-89, RT-PCR) PMID:37068693
- stat5a: (Adult, RT-PCR) PMID:18955058
- rrbp1b: (Pharyngula:High-pec, RNA in situ); (Hatching:Long-pec, RNA in situ)
- gart: (Adult, RT-PCR) PMID:25714999
- adamts13: (Larval:Protruding-mouth, RNA in situ) PMID:41051174; (Larval:Day 5, RNA in situ) PMID:41051174; 1 more
- ddit4 (DNA damage inducible transcript 4): (Adult, RT-PCR) PMID:23300740
- im:7138809: (Hatching:Long-pec, RNA in situ); (Pharyngula:High-pec, RNA in situ)
- slc51a: (Larval:Day 5, RNA in situ)
- gsr: (Adult, RT-PCR) PMID:20419347; (Larval:Day 5, RNA in situ)
- ppardb: (Juvenile:Days 45-89, RT-PCR) PMID:31950220; (Adult, RT-PCR) PMID:22205629; 1 more
- cyp51a1: (Adult, RT-PCR) PMID:24361620
- galr2b: (Adult, RT-PCR) PMID:35293264
- ela2: (Adult, RT-PCR) PMID:21998168
- mt-cyb: (Adult, RT-PCR) PMID:34111526
- prss1: (Larval:Protruding-mouth, RNA in situ) PMID:22872088
- aimp2: (Larval:Protruding-mouth, RNA in situ) PMID:34872004
- ugt2a1: (Adult, RT-PCR) PMID:24728488
- egln3 (egl-9 family hypoxia inducible factor 3): (Larval:Protruding-mouth, RNA in situ) PMID:28851829
- fundc1 (FUN14 domain containing 1): (Adult, RT-PCR) PMID:31827208
- slc30a10: (Larval:Day 4, RNA in situ) PMID:28692648; (Larval:Day 5, RNA in situ) PMID:28692648
- ncoa4: (Larval:Day 5, RNA in situ)
- tmem218: (Adult, RT-PCR) PMID:35137054
- atp2a1: (Adult, RT-PCR) PMID:35293264
- robo2: (Adult, RT-PCR) PMID:16625395
- lasp1: (Adult, immunohistochemistry) PMID:36672776; (Larval:Protruding-mouth, immunohistochemistry) PMID:36672776; 1 more
- isl1a: (Pharyngula:Prim-25, RNA in situ); (Pharyngula:Prim-25, RNA in situ) PMID:31797737; 1 more
- pcmt1: (Adult, RT-PCR) PMID:33552132
- rhag: (Pharyngula:High-pec, RNA in situ); (Hatching:Long-pec, RNA in situ)
- slc2a2: (Larval:Protruding-mouth, RNA in situ) PMID:25294126; (Larval:Protruding-mouth, RNA in situ) PMID:31188030; 13 more
- ccl20a.3: (Larval:Day 5, RT-PCR) PMID:23469178; (Larval:Days 7-13, RT-PCR) PMID:23469178; 1 more
- zgc:123103: (Adult, RT-PCR) PMID:16631158; (Larval:Day 5, RNA in situ) PMID:16631158; 2 more
- ep300a: (Larval:Day 5, RNA in situ)
- snapc4 (small nuclear RNA activating complex, polypeptide 4): (Larval:Protruding-mouth, RNA in situ) PMID:22222761
- ndufv2: (Pharyngula:High-pec, RNA in situ); (Hatching:Long-pec, RNA in situ)
- trdmt1: (Larval:Protruding-mouth, RNA in situ) PMID:17289917
- galnt3: (Adult, RT-PCR) PMID:40306380
- abca1a: (Juvenile:Days 45-89, RT-PCR) PMID:28725889
- numb: (Hatching:Long-pec, RNA in situ) PMID:26392552
- thrab: (Adult, RT-PCR) PMID:17583703; (Adult, western) PMID:26802880; 1 more
- lnx2b: (Hatching:Long-pec, RNA in situ) PMID:19668196
- isl2a: (Hatching:Long-pec, RNA in situ); (Pharyngula:Prim-15, RNA in situ); 2 more
- fn1b: (Adult, RT-PCR) PMID:15749003; (Adult, RT-PCR) PMID:16631158; 5 more
- pcmtl: (Adult, RT-PCR) PMID:33552132
- ptpn11a: (Adult, RT-PCR) PMID:19013191
- ghra: (Hatching:Long-pec, RNA in situ) PMID:20230916; (Adult, RT-PCR) PMID:20483296; 5 more
- ssbp1: (Adult, RT-PCR) PMID:34111526
- txnrd3: (Pharyngula:High-pec, RNA in situ); (Hatching:Long-pec, RNA in situ)
- neu3.1: (Adult, RT-PCR) PMID:30405127; (Adult, RT-PCR) PMID:32686823
- aldh1l1: (Larval:Protruding-mouth, RNA in situ) PMID:24747731; (Adult, RT-PCR) PMID:24747731; 2 more
- insb: (Adult, RT-PCR) PMID:28856758
- tnfb: (Adult, RT-PCR) PMID:39252166; (Adult, RT-PCR) PMID:35315333; 2 more
- pdss1: (Hatching:Long-pec, RNA in situ); (Pharyngula:High-pec, RNA in situ)
- agr2: (Adult, RT-PCR) PMID:29042681
- fxyd3: (Pharyngula:Prim-25, RNA in situ); (Adult, RT-PCR) PMID:16631158; 3 more
- atp2b1b: (Adult, RT-PCR) PMID:17915033
- serpinc1: (Pharyngula:High-pec, RNA in situ); (Larval:Day 4, RNA in situ) PMID:16631158; 7 more
- plaat1: (Juvenile:Days 45-89, RT-PCR) PMID:38977258
- adka: (Hatching:Long-pec, RNA in situ); (Pharyngula:High-pec, RNA in situ)
- pdgfaa (platelet-derived growth factor alpha polypeptide a): (Larval:Days 7-13, RT-PCR) PMID:23469178; (Larval:Day 5, RT-PCR) PMID:23469178; 1 more
- apoa4a: (Adult, RT-PCR) PMID:25759395
- cops4 (COP9 constitutive photomorphogenic homolog subunit 4 (Arabidopsis)): (Adult, RT-PCR) PMID:23593122
- bmal1b: (Larval:Day 5, RT-PCR) PMID:25544291
- vars1: (Larval:Protruding-mouth, RNA in situ) PMID:30755616; (Larval:Day 4, RNA in situ) PMID:30755616; 1 more
- cgasb: (Adult, RT-PCR) PMID:32285982
- ces2b: (Larval:Day 5, RNA in situ)
- klf11b: (Adult, RT-PCR) PMID:23593122
- xpc: (Adult, RT-PCR) PMID:17662478
- cxcl11.4: (Adult, RT-PCR) PMID:18778789
- agxt2: (Hatching:Long-pec, RNA in situ); (Larval:Day 5, RNA in situ); 1 more
- med12: (Adult, RT-PCR) PMID:16631158
- sult2st1: (Pharyngula:High-pec, RNA in situ); (Hatching:Long-pec, RNA in situ); 1 more
- stim1b: (Adult, RT-PCR) PMID:30889933
- stim2b: (Adult, RT-PCR) PMID:30889933
- gstp1.1: (Larval:Day 5, RNA in situ) PMID:32987694; (Adult, mass spec) PMID:29361160
- irf5: (Adult, RT-PCR) PMID:20637800; (Adult, RT-PCR) PMID:27856326
- mst1: (Larval:Protruding-mouth, RNA in situ) PMID:16631158; (Larval:Protruding-mouth, RNA in situ) PMID:22787265; 5 more
- esr1: (Adult, northern) PMID:24090614; (Adult, RT-PCR) PMID:31301284; 7 more
- mims2: (Larval:Protruding-mouth, RNA in situ) PMID:30366982
- acsl1a: (Adult, RT-PCR) PMID:24330521
- prdx6: (Larval:Day 5, RNA in situ)
- rnasel1: (Adult, RNA in situ) PMID:18852033
- fgfrl1b: (Adult, RT-PCR) PMID:32332781
- cacnb4b: (Adult, RT-PCR) PMID:18682574
- ugt5d1: (Adult, RT-PCR) PMID:24728488
- serpina1l: (Larval:Day 4, RNA in situ) PMID:16631158; (Larval:Protruding-mouth, RNA in situ) PMID:16631158; 4 more
- stim2a: (Adult, RT-PCR) PMID:30889933
- cnr2: (Larval:Day 4, RNA in situ) PMID:26884397; (Larval:Protruding-mouth, RNA in situ) PMID:26884397
- gata6: (Larval:Protruding-mouth, RNA in situ) PMID:15963491; (Larval:Protruding-mouth, RNA in situ) PMID:21064033; 31 more
- osr1 (odd-skipped related transcription factor 1): (Hatching:Long-pec, RNA in situ) PMID:18787069
- caspb: (Adult, RT-PCR) PMID:30150286
- aldh16a1: (Hatching:Long-pec, RNA in situ); (Larval:Day 5, RNA in situ); 1 more
- lcat: (Adult, RT-PCR) PMID:28107429; (Larval:Day 5, RNA in situ) PMID:28107429
- gata1a: (Adult, RT-PCR) PMID:33037038
- cnr1: (Larval:Day 4, RNA in situ) PMID:26884397; (Larval:Protruding-mouth, RNA in situ) PMID:35168237; 2 more
- smyd5: (Adult, RT-PCR) PMID:27377701
- neo1a: (Adult, RT-PCR) PMID:21283739; (Adult, RT-PCR) PMID:17937501; 1 more
- atp5f1d: (Larval:Day 5, RNA in situ)
- scd: (Adult, RT-PCR) PMID:25759395; (Adult, RT-PCR) PMID:34327622; 4 more
- chchd4a: (Larval:Protruding-mouth, RNA in situ) PMID:30457989
- ptch1: (Hatching:Pec-fin, RNA in situ) PMID:21925490; (Hatching:Long-pec, RNA in situ) PMID:21925490
- galr1b: (Adult, RT-PCR) PMID:23268327
- gadd45ba: (Adult, RT-PCR) PMID:15984772; (Adult, RT-PCR) PMID:16799861
- crp2: (Adult, RT-PCR) PMID:28915434
- ftr82: (Adult, RT-PCR) PMID:28461211; (Hatching:Long-pec, RNA in situ); 2 more
- camk2n2a: (Adult, RT-PCR) PMID:20925123
- notch1a: (Larval:Day 5, RNA in situ) PMID:37009823; (Larval:Protruding-mouth, RNA in situ) PMID:15509774
- per2: (Larval:Day 5, RT-PCR) PMID:25544291
- bhmt: (Larval:Day 5, RNA in situ) PMID:16631158; (Larval:Protruding-mouth, RNA in situ) PMID:21952238; 7 more
- agtr1b: (Adult, RT-PCR) PMID:34880395
- mmp23bb: (Larval:Day 4, RNA in situ) PMID:21064033; (Larval:Protruding-mouth, RNA in situ) PMID:21064033
- tnfsf14a: (Adult, RT-PCR) PMID:23041296; (Adult, immunohistochemistry) PMID:31562209
- dtymk: (Adult, protein function) PMID:35346037
- dio3b: (Adult, RT-PCR) PMID:27580812; (Larval:Day 5, RNA in situ) PMID:25004091
- pla2g6: (Adult, RT-PCR) PMID:29494608
- bcat2: (Adult, RT-PCR) PMID:32710562
- urb1: (Larval:Protruding-mouth, RNA in situ) PMID:29246861; (Larval:Day 4, RNA in situ) PMID:29246861
- ncor1: (Larval:Day 5, RNA in situ) PMID:18193022; (Adult, RT-PCR) PMID:27756201
- elovl2: (Larval:Day 5, RNA in situ) PMID:20138842; (Adult, RT-PCR) PMID:32883522; 5 more
- cyp2k22: (Adult, RT-PCR) PMID:31693487
- ugt2a3: (Adult, RT-PCR) PMID:24728488
- acaa1: (Larval:Days 7-13, RT-PCR) PMID:33513687; (Larval:Day 5, RNA in situ); 4 more
- polr3b (polymerase (RNA) III (DNA directed) polypeptide B): (Larval:Protruding-mouth, RNA in situ) PMID:18044988; (Hatching:Long-pec, RNA in situ) PMID:18044988
- dbt: (Larval:Day 4, RNA in situ) PMID:22046030
- tbx2a: (Hatching:Long-pec, RNA in situ) PMID:24130849
- nkx1-2a: (Adult, RT-PCR) PMID:38798028
- ahsa1a (activator of HSP90 ATPase activity 1a): (Adult, RT-PCR) PMID:35830921
- tac3b (tachykinin precursor 3b): (Adult, RT-PCR) PMID:22580006; (Adult, RT-PCR) PMID:22689988
- ankef1b: (Adult, RT-PCR) PMID:31520739
- ptger1c: (Adult, RT-PCR) PMID:23892039
- npc2.1: (Adult, RT-PCR) PMID:33986646
- adpgk2: (Adult, RT-PCR) PMID:19087890
- hes4: (Larval:Day 4, RNA in situ) PMID:29266316
- stra6l: (Larval:Day 4, RNA in situ) PMID:29176573; (Larval:Protruding-mouth, RNA in situ) PMID:29176573; 3 more
- crp7: (Adult, RT-PCR) PMID:28915434
- c1qb: (Adult, RT-PCR) PMID:20615881
- rbp7a: (Adult, RT-PCR) PMID:20398800
- pdcd2 (programmed cell death 2): (Adult, RT-PCR) PMID:22800338
- kiss1rb: (Adult, RT-PCR) PMID:22499582
- haus3: (Adult, RT-PCR) PMID:26269593
- tgds: (Larval:Day 5, RNA in situ) PMID:41159851; (Adult, RT-PCR) PMID:41159851
- id2a: (Larval:Protruding-mouth, RNA in situ) PMID:26022495; (Larval:Day 5, RNA in situ) PMID:26022495; 2 more
- tcf7l1a: (Larval:Day 4, RNA in situ) PMID:19374549; (Larval:Protruding-mouth, RNA in situ) PMID:19374549
- kif21a: (Adult, RT-PCR) PMID:37932480
- ssb: (Hatching:Long-pec, RNA in situ); (Pharyngula:Prim-25, RNA in situ)
- glrx5: (Hatching:Long-pec, RNA in situ) PMID:16110529
- mhc1zka: (Adult, RT-PCR) PMID:24287892
- abcc5: (Larval:Day 4, RNA in situ) PMID:20869459; (Adult, RT-PCR) PMID:20869459
- rpl6: (Hatching:Long-pec, RNA in situ) PMID:23697888; (Larval:Day 5, RNA in situ) PMID:23697888; 1 more
- cxcl18a.1: (Adult, RT-PCR) PMID:18778789
- panx3: (Adult, RT-PCR) PMID:22922822
- dnaaf5: (Larval:Day 4, RNA in situ) PMID:42029186; (Larval:Protruding-mouth, RNA in situ) PMID:42029186
- papss2b: (Larval:Protruding-mouth, RNA in situ); (Larval:Day 5, RNA in situ); 1 more
- rbfox1: (Adult, RT-PCR) PMID:26116573
- st8sia7.1: (Adult, RT-PCR) PMID:30405127
- pfklb: (Adult, RT-PCR) PMID:32710562; (Adult, RT-PCR) PMID:32332781; 3 more
- ugt5f1 (UDP glucuronosyltransferase 5 family, polypeptide F1): (Adult, RT-PCR) PMID:24728488
- gig2a: (Adult, RT-PCR) PMID:23593256
- rela (RELA proto-oncogene, NF-kB subunit a): (Adult, RT-PCR) PMID:32321758
- chn1: (Larval:Protruding-mouth, RNA in situ) PMID:16569702; (Hatching:Long-pec, RNA in situ) PMID:16569702; 2 more
- grna.2: (Adult, RT-PCR) PMID:16277664
- rgmb: (Adult, RT-PCR) PMID:21283739
- abhd12: (Adult, RT-PCR) PMID:27890673
- mmp2: (Adult, RT-PCR) PMID:25923904
- actb2: (Adult, RT-PCR) PMID:17492136; (Adult, RT-PCR) PMID:28514663
- igfals (insulin like growth factor binding protein, acid labile subunit): (Adult, RT-PCR) PMID:32828812
- ptger1a: (Adult, RT-PCR) PMID:22617193
- keap1b: (Adult, RT-PCR) PMID:18057000
- rbm15: (Larval:Protruding-mouth, RNA in situ) PMID:32518161; (Larval:Day 5, RNA in situ) PMID:32518161; 2 more
- asip1: (Adult, RT-PCR) PMID:25469713
- nop16: (Pharyngula:High-pec, RNA in situ); (Hatching:Long-pec, RNA in situ); 2 more
- gpx1b: (Adult, RT-PCR) PMID:23349717
- hcst: (Adult, RT-PCR) PMID:17719728
- il12a: (Adult, RT-PCR) PMID:31562209
- adgra1b: (Adult, RT-PCR) PMID:25715737
- pomt2: (Adult, RT-PCR) PMID:20466645
- nlrb6: (Adult, RT-PCR) PMID:24858030
- nanog: (Adult, RT-PCR) PMID:27125179; (Adult, western) PMID:27125179
- col6a3: (Adult, RT-PCR) PMID:31882701
- ora3.1: (Adult, RT-PCR) PMID:17717047
- armc1l: (Pharyngula:High-pec, RNA in situ); (Hatching:Long-pec, RNA in situ)
- emc3 (ER membrane protein complex subunit 3): (Pharyngula:High-pec, RNA in situ); (Larval:Day 5, RNA in situ); 1 more
- fabp10a: (Larval:Day 5, RNA in situ) PMID:40346140; (Larval:Day 5, RNA in situ) PMID:40279337; 96 more
- eng: (Adult, RT-PCR) PMID:31064821
- csad: (Hatching:Long-pec, RNA in situ); (Hatching:Long-pec, RNA in situ) PMID:22907836; 1 more
- sod1: (Adult, RT-PCR) PMID:17855494; (Adult, RT-PCR) PMID:15984772; 3 more
- mbtps1: (Adult, RT-PCR) PMID:24178295
- col4a2: (Pharyngula:Prim-25, RT-PCR) PMID:37002899
- xgb: (Adult, RT-PCR) PMID:27407144
- st8sia2: (Adult, RT-PCR) PMID:17462622
- rpl35a: (Hatching:Long-pec, RNA in situ) PMID:23697888
- pgrmc1: (Larval:Protruding-mouth, RNA in situ); (Hatching:Long-pec, RNA in situ); 5 more
- dysf: (Adult, RT-PCR) PMID:21893049
- dab1b: (Adult, RT-PCR) PMID:19931637
- hif1aa: (Adult, RT-PCR) PMID:24613281
- fmo5: (Pharyngula:Prim-15, RNA in situ); (Pharyngula:Prim-25, RNA in situ)
- c1qc: (Adult, RT-PCR) PMID:20615881
- rdh1: (Larval:Day 5, RNA in situ); (Hatching:Long-pec, RNA in situ); 1 more
- masp2 (MBL associated serine protease 2): (Larval:Day 5, RNA in situ)
- efna5b: (Adult, RT-PCR) PMID:17937501
- rpl36: (Hatching:Long-pec, RNA in situ) PMID:23697888
- gja5a (gap junction protein, alpha 5a): (Adult, RT-PCR) PMID:14704230; (Adult, RT-PCR) PMID:20466054
- mllt3: (Hatching:Long-pec, RNA in situ) PMID:35429189; (Larval:Protruding-mouth, RNA in situ) PMID:35429189
- acsl3b: (Adult, RT-PCR) PMID:24330521
- slc26a4: (Adult, RT-PCR) PMID:19641131
- gars1: (Larval:Day 4, RNA in situ) PMID:34872004; (Larval:Protruding-mouth, RNA in situ) PMID:34872004
- slc11a2: (Hatching:Long-pec, RNA in situ); (Adult, RT-PCR) PMID:18987288; 1 more
- ktn1: (Pharyngula:High-pec, RNA in situ); (Hatching:Long-pec, RNA in situ)
- dlst: (Hatching:Long-pec, RNA in situ); (Pharyngula:Prim-25, RNA in situ); 2 more
- glud1a: (Adult, RT-PCR) PMID:30615194; (Pharyngula:High-pec, RNA in situ); 4 more
- pappab: (Adult, RT-PCR) PMID:23430244
- sirt5: (Adult, RT-PCR) PMID:30208422
- st3gal7: (Hatching:Long-pec, RNA in situ) PMID:25534026; (Hatching:Long-pec, RNA in situ); 5 more
- npy8br: (Adult, RT-PCR) PMID:23508731
- rad51: (Adult, RT-PCR) PMID:15984772; (Adult, RT-PCR) PMID:16799861
- tmem43: (Adult, RT-PCR) PMID:36076925
- dmrt2b: (Adult, RT-PCR) PMID:18358846
- polg: (Adult, RT-PCR) PMID:33469036
- ppdpfa: (Larval:Day 5, RNA in situ) PMID:19067490; (Larval:Protruding-mouth, RNA in situ) PMID:19067490
- hsbp1a: (Adult, RT-PCR) PMID:23593122
- prox1a: (Larval:Day 4, RNA in situ) PMID:20138842; (Larval:Protruding-mouth, immunohistochemistry) PMID:28974684; 80 more
- nras: (Adult, RT-PCR) PMID:18682746
- snrpg: (Adult, RT-PCR) PMID:23593122
- gdf2: (Adult, RT-PCR) PMID:31828546
- prkn: (Adult, RT-PCR) PMID:19439422
- icn: (Adult, RT-PCR) PMID:18275604
- bmp15: (Adult, RT-PCR) PMID:16210364
- rpl8 (ribosomal protein L8): (Hatching:Long-pec, RNA in situ) PMID:23697888
- lztfl1: (Juvenile:Days 45-89, RT-PCR) PMID:31293455
- pcna: (Adult, immunohistochemistry) PMID:21951853
- zgc:55558: (Adult, RT-PCR) PMID:18682746
- nr3c1: (Adult, RT-PCR) PMID:29071448; (Adult, RT-PCR) PMID:18096659; 5 more
- wwtr1: (Larval:Day 4, RNA in situ) PMID:26478012; (Larval:Protruding-mouth, RNA in situ) PMID:29859190
- atf6: (Larval:Days 14-20, RT-PCR) PMID:26583037; (Adult, RT-PCR) PMID:34111526; 3 more
- ucp2: (Juvenile:Days 45-89, RT-PCR) PMID:32325903; (Adult, RT-PCR) PMID:38798028; 1 more
- chrm2a (cholinergic receptor, muscarinic 2a): (Adult, RT-PCR) PMID:19515979
- atp6v1e1b (ATPase H+ transporting V1 subunit E1b): (Adult, RT-PCR) PMID:23375000
- apobb.1: (Adult, RT-PCR) PMID:22205629
- otc (ornithine transcarbamylase): (Adult, RT-PCR) PMID:23576614
- clcn2a: (Adult, RT-PCR) PMID:25236920
- gpr161a: (Adult, RT-PCR) PMID:31884103
- leg1.2: (Larval:Day 5, RNA in situ); (Adult, RT-PCR) PMID:21857963; 1 more
- slc2a1l: (Adult, RT-PCR) PMID:19458281
- aldh9a1a.1 (aldehyde dehydrogenase 9 family, member A1a, tandem duplicate 1): (Larval:Day 5, RNA in situ)
- kif11: (Adult, RT-PCR) PMID:36513626
- atg3: (Adult, RT-PCR) PMID:28924380
- vps51: (Adult, RT-PCR) PMID:16581006
- mycbp2 (MYC binding protein 2): (Adult, RT-PCR) PMID:20143133
- il22 (interleukin 22): (Larval:Days 14-20, RT-PCR) PMID:23999050; (Pharyngula:Prim-5, RT-PCR) PMID:23999050; 11 more
- cmah: (Adult, RT-PCR) PMID:30405127
- rdh10b: (Adult, RT-PCR) PMID:22205629
- exorh (extra-ocular rhodopsin): (Adult, expression assay) PMID:26450929
- a1cf: (Larval:Day 5, RNA in situ) PMID:16631158; (Adult, RT-PCR) PMID:16631158; 2 more
- dera: (Larval:Day 5, RNA in situ); (Pharyngula:High-pec, RNA in situ); 1 more
- rpl9: (Hatching:Long-pec, RNA in situ) PMID:23697888
- cbfb: (Adult, RT-PCR) PMID:25575784
- ptgr1.1: (Pharyngula:High-pec, RNA in situ); (Hatching:Long-pec, RNA in situ)
- ahctf1: (Larval:Day 4, RNA in situ) PMID:19073184; (Larval:Protruding-mouth, RNA in situ) PMID:19073184; 2 more
- ccl33.2: (Adult, RNA in situ) PMID:29760055
- prkaa1: (Adult, RT-PCR) PMID:21854210; (Pharyngula:High-pec, RNA in situ); 1 more
- wu:fb58h05 (wu:fb58h05): (Adult, RT-PCR) PMID:16631158; (Larval:Protruding-mouth, RNA in situ) PMID:16631158; 2 more
- ddx41 (DEAD-box helicase 41): (Adult, RT-PCR) PMID:29942316
- ccr12b.2: (Adult, RT-PCR) PMID:19022503
- rcn3: (Adult, RT-PCR) PMID:16631158
- entpd6: (Adult, RT-PCR) PMID:19922813
- hdac3: (Larval:Protruding-mouth, RNA in situ) PMID:18367159
- crabp2a: (Adult, RT-PCR) PMID:23458901
- creb3l3b: (Larval:Day 5, RNA in situ) PMID:40449732
- pum2: (Adult, RT-PCR) PMID:21660475
- prdx1: (Larval:Protruding-mouth, RNA in situ) PMID:23458150; (Larval:Day 4, RT-PCR) PMID:23798569; 1 more
- msx1a: (Pharyngula:Prim-15, RNA in situ); (Pharyngula:Prim-25, RNA in situ)
- dnttip2: (Pharyngula:High-pec, RNA in situ); (Hatching:Long-pec, RNA in situ)
- hpda: (Adult, RT-PCR) PMID:16631158; (Pharyngula:High-pec, RNA in situ); 7 more
- foxo3b: (Adult, RT-PCR) PMID:27777301
- enpp2: (Adult, RT-PCR) PMID:30629186
- ebi3: (Larval:Day 4, RNA in situ) PMID:28982700
- c8b: (Larval:Day 4, RNA in situ) PMID:28982700
- mt-atp6: (Adult, RT-PCR) PMID:34111526
- sox9b: (Larval:Protruding-mouth, RNA in situ) PMID:22537488; (Pharyngula:Prim-15, RNA in situ) PMID:22719264; 2 more
- esr2a: (Adult, RT-PCR) PMID:12021076; (Adult, RT-PCR) PMID:28856758; 2 more
- cryabb: (Adult, RT-PCR) PMID:16420472
- cox4i1: (Pharyngula:High-pec, RNA in situ); (Hatching:Long-pec, RNA in situ); 2 more
- chia.2: (Adult, RT-PCR) PMID:23349717
- ilf2 (interleukin enhancer binding factor 2): (Larval:Day 5, RNA in situ) PMID:32709532
- hspa5: (Larval:Days 14-20, RT-PCR) PMID:26583037; (Larval:Protruding-mouth, RNA in situ); 12 more
- xylb: (Hatching:Long-pec, RNA in situ); (Pharyngula:High-pec, RNA in situ)
- aqp10a: (Adult, RT-PCR) PMID:20149227; (Adult, RT-PCR) PMID:19939263
- apobb.2: (Adult, RT-PCR) PMID:21998168
- brpf1: (Hatching:Long-pec, RNA in situ) PMID:18469222
- wu:fb63c04: (Larval:Protruding-mouth, RNA in situ); (Larval:Day 5, RNA in situ)
- smarca2: (Hatching:Long-pec, RNA in situ); (Larval:Day 5, RNA in situ); 1 more
- gsto1: (Adult, mass spec) PMID:29361160
- mpv17l2: (Larval:Day 5, RNA in situ)
- cbx7b (chromobox 7b): (Adult, RT-PCR) PMID:32230868
- amt (aminomethyltransferase): (Pharyngula:High-pec, RNA in situ); (Larval:Day 5, RNA in situ); 1 more
- got2b (glutamic-oxaloacetic transaminase 2b, mitochondrial): (Hatching:Long-pec, RNA in situ); (Larval:Day 5, RNA in situ); 1 more
- tafazzin: (Adult, RT-PCR) PMID:29494608
- adrb1: (Adult, RT-PCR) PMID:19540320
- sox32: (Larval:Protruding-mouth, RNA in situ) PMID:22313811; (Hatching:Long-pec, RNA in situ) PMID:22313811
- capn2a: (Adult, RT-PCR) PMID:33986646
- adamts15a (ADAM metallopeptidase with thrombospondin type 1 motif, 15a): (Adult, RT-PCR) PMID:25879701
- plin2: (Adult, RT-PCR) PMID:34111526
- dre-mir-462: (Larval:Day 5, RNA in situ) PMID:26265472; (Larval:Protruding-mouth, RNA in situ) PMID:26265472; 1 more
- rnu6-z3: (Adult, RT-PCR)
- men1: (Hatching:Long-pec, RNA in situ) PMID:10818209
- hsd11b2: (Adult, RT-PCR) PMID:23042946
- abcb5: (Adult, RT-PCR) PMID:15914091; (Adult, RNA in situ) PMID:34921178
- cox5ab: (Adult, RT-PCR) PMID:20233836
- cdo1: (Pharyngula:High-pec, RNA in situ); (Hatching:Long-pec, RNA in situ); 1 more
- rca2.1: (Adult, RT-PCR) PMID:22252228
- mmp13a.1: (Adult, RT-PCR) PMID:23593122
- abcb11b: (Larval:Day 4, RNA in situ) PMID:29091294; (Larval:Days 7-13, RT-PCR) PMID:34301599
- cry1b: (Larval:Protruding-mouth, RNA in situ) PMID:21232144
- cd40: (Adult, western) PMID:19494299
- mapda (N6-Methyl-AMP deaminase): (Adult, RT-PCR) PMID:17950365
- pacsin1b (protein kinase C and casein kinase substrate in neurons 1b): (Adult, RT-PCR) PMID:35616009
- s100t: (Adult, RT-PCR) PMID:18275604
- lygl2: (Adult, RT-PCR) PMID:36551460
- clcn3: (Adult, RT-PCR) PMID:26327813
- gemin5: (Larval:Day 4, RNA in situ) PMID:29872546
- timcc: (Pharyngula:High-pec, RNA in situ); (Hatching:Long-pec, RNA in situ)
- wu:fb39a06: (Larval:Protruding-mouth, RNA in situ)
- rpl34: (Hatching:Long-pec, RNA in situ) PMID:23697888
- cyp2k6: (Adult, RT-PCR) PMID:23349717; (Adult, RT-PCR) PMID:15907766
- col6a1: (Adult, RT-PCR) PMID:31882701
- atg12: (Adult, RT-PCR) PMID:34111526; (Adult, RT-PCR) PMID:28924380; 1 more
- manf: (Larval:Protruding-mouth, RNA in situ) PMID:22898306; (Larval:Day 5, immunohistochemistry) PMID:22898306; 1 more
- ugt1a5: (Adult, RT-PCR) PMID:24728488
- hif1al2: (Adult, RT-PCR) PMID:24613281
- cmpk2: (Adult, RT-PCR) PMID:31125665
- tp53bp2a: (Adult, RT-PCR) PMID:24362258
- mpc2b: (Larval:Protruding-mouth, RNA in situ) PMID:28397687
- fzd2 (frizzled class receptor 2): (Hatching:Long-pec, RNA in situ) PMID:19595791
- klf4: (Larval:Day 4, RNA in situ) PMID:21687630; (Larval:Protruding-mouth, RNA in situ) PMID:21687630
- fbxo3: (Adult, RT-PCR) PMID:32859728
- mtbl: (Adult, RT-PCR) PMID:26571427
- mep1a.2: (Adult, RT-PCR) PMID:17516848
- bmp8a: (Adult, RT-PCR) PMID:33750893
- alcama: (Larval:Protruding-mouth, immunohistochemistry) PMID:18394596; (Larval:Days 7-13, immunohistochemistry) PMID:17326133
- gba1: (Adult, RT-PCR) PMID:26376862
- mapk3: (Adult, RT-PCR) PMID:17999625
- ggcx (gamma-glutamyl carboxylase): (Pharyngula:High-pec, RNA in situ); (Pharyngula:Prim-25, RNA in situ); 2 more
- gpr132a: (Adult, RT-PCR) PMID:26614909
- atf5a: (Larval:Day 5, RNA in situ) PMID:32663618; (Adult, RT-PCR) PMID:35226401; 2 more
- slc4a1a: (Adult, RT-PCR) PMID:21123736
- stat6: (Adult, RT-PCR) PMID:19961539
- slc2a15b: (Larval:Protruding-mouth, RNA in situ) PMID:19458281; (Adult, RT-PCR) PMID:19458281
- adipor2: (Adult, RT-PCR) PMID:21997755; (Adult, RT-PCR) PMID:18489000
- ccne2: (Larval:Day 4, RNA in situ) PMID:28642062
- mybbp1a: (Pharyngula:High-pec, RNA in situ); (Hatching:Long-pec, RNA in situ)
- aco2: (Pharyngula:High-pec, RNA in situ); (Hatching:Long-pec, RNA in situ)
- ivd: (Pharyngula:High-pec, RNA in situ); (Hatching:Long-pec, RNA in situ); 2 more
- slc22a5: (Adult, RT-PCR) PMID:27519738
- atp1b1a: (Hatching:Long-pec, RNA in situ); (Pharyngula:High-pec, RNA in situ)
- cpb2: (Larval:Day 4, RNA in situ) PMID:28982700
- eif4e2: (Hatching:Long-pec, RNA in situ) PMID:30902983
